DISEASES Text-mining Gene-Disease Association Evidence Scores
Organism: Homo sapiens
Source: Harmonizome
gene-disease co-occurrence scores from text-mining biomedical abstracts

## schwannoma of twelfth cranial nerve
Genes: NF2

## superior mesenteric artery syndrome
Genes: MAT1A, WDFY2, HTR3A, ATP12A, ATP4A, AVP

## bartholin's gland adenocarcinoma
Genes: PGR

## mixed cell adenoma
Genes: IRS1, IGF1

## acinar cell cystadenocarcinoma
Genes: MKI67, MUC5B, CHGA, SYP

## thyroid hurthle cell adenoma
Genes: KRT14

## spondyloepimetaphyseal dysplasia, strudwick type
A spondyloepimetaphyseal dysplasia that has_material_basis_in mutations in the COL2A1 gene which results_in short stature and multiple skeletal abnormalities (lordosis, scoliosis, flattened vertebrae, pectus carinatum, coxa vara, clubfoot, and abnormal epiphyses or metaphyses). (Human Disease Ontology, DOID_0080028)
Genes: COL2A1, SEMA3A

## spinal chordoma
A chordoma that derives_from the spine. (Human Disease Ontology, DOID_4153)
Genes: MET, KRT8, KDR, MMP2, EGFR

## anal canal squamous cell carcinoma
An anal canal cancer that derives_from epithelial squamous cells. (Human Disease Ontology, DOID_7177)
Genes: KRT5, FLT1, VEGFA, ALB

## vagus nerve neoplasm
Genes: NF1

## adenoid basal cell carcinoma
Genes: LALBA, TNC, B2M, PGR, CDKN2A, ESR1

## vulva basal cell carcinoma
Genes: MYC, ERBB2

## breast pericanalicular fibroadenoma
Genes: BCS1L, CMA1, POMC

## nasal cavity lymphoma
Genes: ANKRD11, B2M

## ross river fever
A viral infectious disease that results_in infection located_in joint, has_material_basis_in Ross River virus, which is transmitted_by Culex, and transmitted_by Aedes mosquitoes. The infection has_symptom fever, has_symptom arthralgia, and has_symptom rash. (Human Disease Ontology, DOID_0050518)
Genes: CD80, IL10, COMT

## extrapyramidal and movement disease
Genes: SARS1, FBXO17

## pneumoconiosis due to talc
Genes: ACE

## adult malignant schwannoma
Genes: NF1

## breast signet ring cell adenocarcinoma
Genes: PIP

## malignant renovascular hypertension
Genes: REN, EDNRA, EDN1

## ovarian stromal hyperthecosis
Genes: MKI67, CDH1

## lung adenoid cystic carcinoma
Genes: NKX2-1

## non-suppurative otitis media
A otitis media which involves transudation of fluid in the middle ear without pus formation. (Human Disease Ontology, DOID_11180)
Genes: PGRMC1, PRTN3

## cerebral lipidosis
Genes: ARSA, HEXA

## orbit lymphoma
Genes: TIA1, NCAM1, GZMB, SCYL1, SMUG1

## colon neuroendocrine neoplasm
Genes: POMC

## malignant anus melanoma
Genes: APOLD1, MLANA, IL2

## cervical keratinizing squamous cell carcinoma
Genes: FGFR2

## benign peritoneal mesothelioma
Genes: HBA1, F8, HBA2

## epithelial predominant wilms' tumor
Genes: MAF, B3GAT1, KRT7, WT1, NCAM1

